microRNA set: 3-hydroxybutyrate dehydrogenase activity (GO:0003858)
Species: Mus musculus
Database: miEAA, GO Annotations indirect mature

microRNAs (1):
mmu-miR-340-5p
